Organism: Homo sapiens
Source: Enrichr library Enrichr Users Contributed Lists 2020
Set type: gene lists contributed by users
Resource: https://maayanlab.cloud/Enrichr

Genes (165):
TRIM67 ZFAND4 FOS RNF182 NPAS4 KIR3DL3 ELK3 HOMER3 FAM131B STMN4 RDM1 DHRS2 AKR1C4 KIR2DS1 CYP1B1 KIR2DL5B PLEKHF2 MAGEA1 SGPP2 IRF2BP2 FMOD AKR1C3 MAGEA11 BEX4 C2CD4A
MAGEA9 KCNQ4 CDO1 TMEM98 RPRML CCDC152 PHACTR3 CXCL12 SLC38A5 MAGEA3 AMPH HYAL1 CX3CL1 GNB4 GNG3 ITM2C USP18 FHDC1 LBH CIART ABCA5 EGR2 SLC18B1 STC1 FYCO1
DLX1 KIR2DS3 MAGEA12 KIR2DS2 KIR2DL4 KIR3DL2 EHD4 KIR2DL2 CELF5 EFS SYT11 EGR4 MAGEA4 MAGEA10 BARX1 MAMLD1 KCNAB1 S100A11 AGRN CLU NEUROG2 AHRR DTNA TCEAL7 KIR2DP1
KLF4 TBX1 KIR2DL1 ID4 KIR3DP1 COL3A1 GATA4 MAGEA6 RBPMS LRRC7 KIR3DL1 NID1 HGF TMEM130 NACAD TTC9B AKR1C1 FOXO1 SLC32A1 KIR2DS5 PITX2 MAGEA2 LMO3 HAGHL CORIN
SUSD5 MAGEA8 P4HA2 ABHD15 DUSP5 TMOD1 NFE2L3 ZIC2 RGS16 PCDH1 MAGEA9B ADORA1 SCPEP1 TLX1 SNX10 FES FOXF1 FEV NCAN RREB1 HOXA11 SYNDIG1 NAB2 ADGRG1 TUBA4A
ALDH1A3 USP41P CDKN2C MFNG GPM6B SYNGR3 THSD7B DPF1 KIR2DS4 NR4A1 PHOX2B MAGEA2B AKR1C2 KIR2DL5A ENO2 NGFR PCDH7 METRN KIR3DS1 FGF13 KCNT1 L3MBTL4 BCHE NRG3 ARX
DUSP8 SH2D3C FBXL2 CRABP1 CHRNA1 DBH BAHCC1 THBS1 EGR3 CD9 LAMP5 KIR2DL3 ROBO2 DMRTA2 NFATC4

Gene set: I15 VS control
